GO term: keratin filament
Species: Drosophila melanogaster
Database: Gene Ontology annotations
Description: A filament composed of acidic and basic keratins (types I and II), typically expressed in epithelial cells. The keratins are the most diverse classes of IF proteins, with a large number of keratin isoforms being expressed. Each type of epithelium always expresses a characteristic combination of type I and type II keratins.
Identifier: GO:0045095
Parent terms: is a intermediate filament
Aspect: cellular component
Evidence codes: IBA biological aspect of ancestor

Genes annotated directly (1):
- CG17230 (uncharacterized protein): is active in, IBA
